Organism: Rattus norvegicus
Source: Gene Ontology annotations
Aspect: biological process
Evidence codes: IEA electronic annotation; IMP mutant phenotype; ISO sequence orthology; ISS sequence or structural similarity

Genes annotated directly (7):
- Grid1 (glutamate ionotropic receptor delta type subunit 1): involved in, IEA; ISO
- Cdk5 (cyclin-dependent kinase 5): acts upstream of or within, ISO
- Rgs14 (regulator of G-protein signaling 14): involved in, ISS; IEA; ISO
- Rin1 (Ras and Rab interactor 1): acts upstream of or within, ISO
- Unc13b (unc-13 homolog B): involved in, ISO
- Nr3c1 (nuclear receptor subfamily 3, group C, member 1): involved in, IMP PMID:22918985
- Unc13c (unc-13 homolog C): involved in, ISO

GO term: negative regulation of synaptic plasticity
A process that decreases synaptic plasticity, the ability of synapses to change as circumstances require. They may alter function, such as increasing or decreasing their sensitivity, or they may increase or decrease in actual numbers.
Identifier: GO:0031914
Synonyms: down regulation of synaptic plasticity; down-regulation of synaptic plasticity; downregulation of synaptic plasticity
Parent terms: is a regulation of synaptic plasticity
